Hypercholesterolemia
Homo sapiens, Human Phenotype Ontology gene annotations

An increased concentration of cholesterol in the blood.

Identifier: HP:0003124
Synonyms: Elevated serum cholesterol; Elevated total cholesterol; Increased total cholesterol
Parent terms: is a Abnormal circulating cholesterol concentration

Genes with this phenotype in their diseases (79):
- COG4 (component of oligomeric golgi complex 4): COG4-CDG (ORPHA:263501, frequent)
- HERC2 (HECT and RLD domain containing E3 ubiquitin protein ligase 2): Prader-Willi syndrome (OMIM:176270, 42/66)
- LPL (lipoprotein lipase): familial lipoprotein lipase deficiency (OMIM:238600, 1/1); hyperlipidemia, familial combined, LPL related (OMIM:144250)
- SLC25A13 (solute carrier family 25 member 13): neonatal intrahepatic cholestasis due to citrin deficiency (OMIM:605814); Neonatal intrahepatic cholestasis due to citrin deficiency (ORPHA:247598, occasional); Citrullinemia type II (ORPHA:247585, occasional)
- POU2AF1 (POU class 2 homeobox associating factor 1): Primary biliary cholangitis (ORPHA:186, frequent)
- SNORD116-1 (small nucleolar RNA, C/D box 116-1): Prader-Willi syndrome (OMIM:176270, 42/66)
- CREB3L3 (cAMP responsive element binding protein 3 like 3): hypertriglyceridemia 2 (OMIM:619324, 2/2)
- MMEL1 (membrane metalloendopeptidase like 1): Primary biliary cholangitis (ORPHA:186, frequent)
- LIPC (lipase C, hepatic type): hyperlipidemia due to hepatic triglyceride lipase deficiency (OMIM:614025, 3/3)
- DGAT1 (diacylglycerol O-acyltransferase 1): congenital diarrhea 7 with exudative enteropathy (OMIM:615863, 2/2)
- APOB (apolipoprotein B): Homozygous familial hypercholesterolemia (ORPHA:391665, obligate); hypercholesterolemia, autosomal dominant, type B (OMIM:144010, 5/8)
- CAV3 (caveolin 3): Distal myopathy, Tateyama type (ORPHA:488650, occasional)
- LDLR (low density lipoprotein receptor): Homozygous familial hypercholesterolemia (ORPHA:391665, obligate)
- DYRK1B (dual specificity tyrosine phosphorylation regulated kinase 1B): abdominal obesity-metabolic syndrome 3 (OMIM:615812, 11/27)
- ABCB4 (ATP binding cassette subfamily B member 4): Low phospholipid-associated cholelithiasis (ORPHA:69663, occasional)
- SLC25A36 (solute carrier family 25 member 36): hyperinsulinemic hypoglycemia, familial, 8 (OMIM:620211, 1/1)
- DLK1 (delta like non-canonical Notch ligand 1): Temple syndrome due to paternal 14q32.2 hypomethylation (ORPHA:254531, occasional); Temple syndrome due to maternal uniparental disomy of chromosome 14 (ORPHA:96184, occasional)
- PCSK9 (proprotein convertase subtilisin/kexin type 9): Homozygous familial hypercholesterolemia (ORPHA:391665, obligate); hypercholesterolemia, autosomal dominant, 3 (OMIM:603776, obligate)
- TTPA (alpha tocopherol transfer protein): familial isolated deficiency of vitamin E (OMIM:277460)
- PWAR1 (Prader Willi/Angelman region RNA 1): Prader-Willi syndrome (OMIM:176270, 42/66)
- PWRN1 (Prader-Willi region non-protein coding RNA 1): Prader-Willi syndrome (OMIM:176270, 42/66)
- MEG3 (maternally expressed 3): Temple syndrome due to paternal 14q32.2 hypomethylation (ORPHA:254531, occasional); Temple syndrome due to maternal uniparental disomy of chromosome 14 (ORPHA:96184, occasional)
- CAV1 (caveolin 1): congenital generalized lipodystrophy type 3 (OMIM:612526); partial lipodystrophy, congenital cataracts, and neurodegeneration syndrome (OMIM:606721, 1/3)
- SETX (senataxin): Spinocerebellar ataxia with axonal neuropathy type 2 (ORPHA:64753, occasional)
- IFT56 (intraflagellar transport 56): biliary, renal, neurologic, and skeletal syndrome (OMIM:619534, 1/6)
- JAG1 (jagged canonical Notch ligand 1): Alagille syndrome due to a JAG1 point mutation (OMIM:118450)
- RSPO1 (R-spondin 1): palmoplantar keratoderma-XX sex reversal-predisposition to squamous cell carcinoma syndrome (OMIM:610644)
- LDLRAP1 (low density lipoprotein receptor adaptor protein 1): Homozygous familial hypercholesterolemia (ORPHA:391665, obligate); hypercholesterolemia, familial, 4 (OMIM:603813, 3/3)
- GALK1 (galactokinase 1): Galactokinase deficiency (ORPHA:79237, very rare)
- IL12RB1 (interleukin 12 receptor subunit beta 1): Primary biliary cholangitis (ORPHA:186, frequent)
- NPAP1 (nuclear pore associated protein 1): Prader-Willi syndrome (OMIM:176270, 42/66)
- VMA12 (vacuolar ATPase assembly factor VMA12): TMEM199-CDG (OMIM:616829, 6/7)
- PHKB (phosphorylase kinase regulatory subunit beta): Glycogen storage disease due to liver and muscle phosphorylase kinase deficiency (ORPHA:79240, frequent)
- PNKP (polynucleotide kinase 3'-phosphatase): ataxia - oculomotor apraxia type 4 (OMIM:616267, 5/9)
- NUP107 (nucleoporin 107): Galloway-Mowat syndrome 7 (OMIM:618348, 1/5); nephrotic syndrome, type 11 (OMIM:616730)
- APOA4 (apolipoprotein A4): autosomal dominant tubulointerstitial kidney disease 6 (OMIM:621106, 1/1)
- KIF12 (kinesin family member 12): cholestasis, progressive familial intrahepatic, 8 (OMIM:619662, 1/3)
- MKRN3-AS1 (MKRN3 antisense RNA 1): Prader-Willi syndrome (OMIM:176270, 42/66)
- VMA22 (vacuolar ATPase assembly factor VMA22): CCDC115-CDG (OMIM:616828, 5/5)
- ABCG5 (ATP binding cassette subfamily G member 5): sitosterolemia 2 (OMIM:618666, 11/11); Sitosterolemia (ORPHA:2882, frequent); Homozygous familial hypercholesterolemia (ORPHA:391665, obligate)
- MEF2A (myocyte enhancer factor 2A): coronary artery disease, autosomal dominant, 1 (OMIM:608320, 9/13)
- IL12A (interleukin 12A): Primary biliary cholangitis (ORPHA:186, frequent)
- NPHS1 (NPHS1 adhesion molecule, nephrin): congenital nephrotic syndrome, Finnish type (OMIM:256300, 3/3)
- TDP1 (tyrosyl-DNA phosphodiesterase 1): Spinocerebellar ataxia with axonal neuropathy type 1 (ORPHA:94124, frequent); spinocerebellar ataxia, autosomal recessive, with axonal neuropathy 1 (OMIM:607250, 3/3)
- TNFSF15 (TNF superfamily member 15): Primary biliary cholangitis (ORPHA:186, frequent)
- GHR (growth hormone receptor): Laron syndrome (ORPHA:633, occasional)
- RAI1 (retinoic acid induced 1): Smith-Magenis syndrome (ORPHA:819, frequent); Smith-Magenis syndrome (OMIM:182290, 7/17)
- MAGEL2 (MAGE family member L2): Prader-Willi syndrome (OMIM:176270, 42/66)
- ABCG8 (ATP binding cassette subfamily G member 8): Sitosterolemia (ORPHA:2882, frequent); Homozygous familial hypercholesterolemia (ORPHA:391665, obligate); sitosterolemia 1 (OMIM:210250, 1/1)
- OCRL (OCRL inositol polyphosphate-5-phosphatase): oculocerebrorenal syndrome (OMIM:309000); Oculocerebrorenal syndrome of Lowe (ORPHA:534, occasional)
- PYGL (glycogen phosphorylase L): glycogen storage disease VI (OMIM:232700)
- RTL1 (retrotransposon Gag like 1): Temple syndrome due to paternal 14q32.2 hypomethylation (ORPHA:254531, occasional); Temple syndrome due to maternal uniparental disomy of chromosome 14 (ORPHA:96184, occasional)
- SLC7A7 (solute carrier family 7 member 7): Lysinuric protein intolerance (ORPHA:470, frequent)
- MKRN3 (makorin ring finger protein 3): Prader-Willi syndrome (OMIM:176270, 42/66)
- SNHG14 (small nucleolar RNA host gene 14): Prader-Willi syndrome (OMIM:176270, 42/66)
- SLC37A4 (solute carrier family 37 member 4): Glycogen storage disease due to glucose-6-phosphatase deficiency type Ib (ORPHA:79259, very frequent)
- APOE (apolipoprotein E): hyperlipoproteinemia type 3 (OMIM:617347); Dysbetalipoproteinemia (ORPHA:412, very frequent)
- PIK3R5 (phosphoinositide-3-kinase regulatory subunit 5): Spinocerebellar ataxia with axonal neuropathy type 2 (ORPHA:64753, occasional)
- DIO1 (iodothyronine deiodinase 1): thyroid hormone metabolism, abnormal, 2 (OMIM:619855, 1/5)
- TBL1X (transducin beta like 1 X-linked): hypothyroidism, congenital, nongoitrous, 8 (OMIM:301033)
- ATP6AP1 (ATPase H+ transporting accessory protein 1): immunodeficiency 47 (OMIM:300972, 1/1)
- TNPO3 (transportin 3): Primary biliary cholangitis (ORPHA:186, frequent)
- SPIB (Spi-B transcription factor): Primary biliary cholangitis (ORPHA:186, frequent)
- LMNA (lamin A/C): mandibuloacral dysplasia with type A lipodystrophy (OMIM:248370, 1/1); familial partial lipodystrophy, Dunnigan type (OMIM:151660, 55/125); LMNA-related cardiocutaneous progeria syndrome (ORPHA:363618, very frequent)
- BUD13 (BUD13 spliceosome associated protein): achalasia-progeroid syndrome (OMIM:621123, 2/2)
- IRF5 (interferon regulatory factor 5): Primary biliary cholangitis (ORPHA:186, frequent)
- ALB (albumin): congenital analbuminemia (OMIM:616000, 2/2); Congenital analbuminemia (ORPHA:86816, frequent)
- APTX (aprataxin): ataxia, early-onset, with oculomotor apraxia and hypoalbuminemia (OMIM:208920, 9/12)
- PHKG2 (phosphorylase kinase catalytic subunit gamma 2): Glycogen storage disease due to liver phosphorylase kinase deficiency (ORPHA:264580, frequent)
- SNORD115-1 (small nucleolar RNA, C/D box 115-1): Prader-Willi syndrome (OMIM:176270, 42/66)
- PHKA2 (phosphorylase kinase regulatory subunit alpha 2): Glycogen storage disease due to liver phosphorylase kinase deficiency (ORPHA:264580, frequent); glycogen storage disease IXa1 (OMIM:306000)
- LIPA (lipase A, lysosomal acid type): lysosomal acid lipase deficiency (OMIM:278000, 5/6); Cholesteryl ester storage disease (ORPHA:75234, frequent)
- TSHB (thyroid stimulating hormone subunit beta): Isolated thyroid-stimulating hormone deficiency (ORPHA:90674, frequent)
- CEP19 (centrosomal protein 19): obesity due to CEP19 deficiency (OMIM:615703, 4/11)
- MYO5B (myosin VB): cholestasis, progressive familial intrahepatic, 10 (OMIM:619868, 1/4)
- CYP7A1 (cytochrome P450 family 7 subfamily A member 1): Hypercholesterolemia due to cholesterol 7alpha-hydroxylase deficiency (ORPHA:209902, very frequent)
- IFT172 (intraflagellar transport 172): Bardet-Biedl syndrome 20 (OMIM:619471, 1/2)
- TBCK (TBC1 domain containing kinase): hypotonia, infantile, with psychomotor retardation and characteristic facies 3 (OMIM:616900, 3/6)
- APOC2 (apolipoprotein C2): familial apolipoprotein C-II deficiency (OMIM:207750, 2/2)

Genes in whose patients this phenotype was looked for and not seen (2):
- LAMB1 (laminin subunit beta 1): adult-onset leukoencephalopathy without lacunae (OMIM:621424, 0/1)
- NEUROG3 (neurogenin 3): congenital malabsorptive diarrhea 4 (OMIM:610370, 0/3)
